Organism: Rattus norvegicus
Source: Alliance of Genome Resources disease annotations
Evidence codes: IEA electronic annotation

Associated genes (1):
- Tgfbi (transforming growth factor, beta induced): implicated via orthology, IEA based on TGFBI (Hsa)

Disease: granular corneal dystrophy 2
An corneal granular dystrophy that is characterized by recurrent erosions and stellate or thorn-like opacification located in the cornea, hyaline and amyloid deposits in the stroma, and progressive vision loss later in life, and has material basis in autosomal dominant inheritance of mutation of transforming growth factor beta-induced gene on chromosome 5q31.1, which encodes keratoepithelin. Abnormalities lead to increased hyaline and amyloid protein deposition and disruption of the corneal surface.
Identifier: DOID:0060444
Synonyms: ACD; Avellino corneal dystrophy; CDA; CGD2; combined granular-lattice corneal dystrophies; combined granular-lattice corneal dystrophy
Parent terms: is a granular corneal dystrophy
